Organism: Saccharomyces cerevisiae S288C
Source: Alliance of Genome Resources disease annotations
Evidence codes: IEA electronic annotation

Associated genes (2):
- PBS2 (mitogen-activated protein kinase kinase PBS2): implicated via orthology, IEA based on MAP2K2 (Hsa)
- STE7 (mitogen-activated protein kinase kinase STE7): implicated via orthology, IEA based on MAP2K2 (Hsa)

Disease: cardiofaciocutaneous syndrome 4
A cardiofaciocutaneous syndrome that has material basis in heterozygous mutation in the MAPK2K2 gene on chromosome 19p13.3.
Identifier: DOID:0111463
Synonyms: CFC4; MAP2K2-RELATED CONDITION
Parent terms: is a autosomal dominant disease; is a cardiofaciocutaneous syndrome
